B-Lymphocytes
Homo sapiens, miEAA, miRWalk Organs mature

microRNAs (24):
- hsa-miR-424-5p
- hsa-miR-17-5p
- hsa-miR-29c-3p
- hsa-miR-145-5p
- hsa-miR-16-5p
- hsa-miR-125b-5p
- hsa-miR-155-5p
- hsa-miR-34c-5p
- hsa-miR-29a-3p
- hsa-miR-127-3p
- hsa-let-7a-5p
- hsa-miR-107
- hsa-miR-20a-5p
- hsa-miR-153-3p
- hsa-miR-181b-5p
- hsa-miR-34b-3p
- hsa-miR-15a-5p
- hsa-miR-29b-3p
- hsa-miR-34a-5p
- hsa-miR-9-5p
- hsa-miR-143-3p
- hsa-miR-181a-5p
- hsa-miR-196b-5p
- hsa-miR-21-5p
